E(z) (Enhancer of zeste)
Drosophila melanogaster, TFLink, small- and large-scale evidence

Targets (272):
disco-r, mld-RA, wg, CG5989, LanB2, Hsp60A, alpha-Est1, unc-4, Rack1, Klp98A, CG17834, cnc, CG8366, Eip75B, skpB-RA, MFS10, lace, Oseg2, Ir48b, svp, beat-Ia-RA, CG3655, Cadps, Arfip, CG11023-RA,
CG11076, ppk29, msn, CG14762, CG31279, Ptx1, CG42516, exex, RpL10, mam, grh, solo, Dll, Pabp2, CG14762-RA, bs, CheB93b, CG15742-RC, CG11049-RE, Thd1-RA, C15, disco, Plp, Sox21b, bi,
CheB93b-RA, tant, CG30394, ro, eyg, kermit, Asator, ems, RpS6, CG11608-RA, vvl, jing, eya, CG14304-RB, dac, ben, Df31, plum, mid, hec, CG14339, CG6465, eEF1alpha1, drm, lbe,
Smyd4-4, RpS3A, ap, salm, ths-RA, dmpd, CG15578, inv, srp, bug, InR, tin, unpg, CG3407, EcR, Sp1, dom, sv, sens-2, Xrp1, SkpB, RpL31, gsb-n, L, Axs-RB,
lmgA, Doc1, TER94, Diap1, CG43886, Eglp4, RpS15, ana, Ssadh, kni, Diap2, CG31279-RB, cad, scramb1, CG34339-RB, CG17721, gw, Ilp5, ths, CG44286, CG9331, CG13087-RA, RapGAP1, erm, alc,
CG12929-RA, CG13088-RA, Gsc, CG34352-RA, l(3)L1231, RpS8, CG14990, ATPsynbeta, Reck, CG14304, lbl, HGTX, Sox102F, mab-21, Vsx1, TfIIS, RpL27, CG13970, Ip259, otp, lmgB, CYLD, mld, CG8788, jigr1,
RpS27A, SpdS, fd102C, vg, CG15717, CG30022, kn, CG32194, mgl, abd-A, RpL8, Calr, ara, eEF5, rn, B-H1, prd, KP78b, ush, Trim9, Ir48c, dpr2, lobo, roq, mew,
CG13625, ci, en, CG6356, Dna2, oc, Dyrk3, ey, RpL26, Rtnl1-RD, PlexB, grn, mRpL13, comt, CG3505, Doc3, G6P, D, H15, CG3902, fd96Cb, Pxt, CG17068, nrv1, vas,
neur, Tdg, slp1, toy, zfh2, Doc2, mav, slou, ss, fkh, T48, CG10602, Mur11Da, Sfxn2, so, Pbp49, Dfd, RN-tre, CG33941, CG9967, rogdi, Rtnl1, Hml, toc-RF, Lim1,
caup, rib, CG13912, CG12929-RB, bys, Pur-alpha, eg, beat-Ia, CG11608, Eh, mirr, CG12541, alpha-Man-Ia, Fas2, Poxm, CG4927, Axs, CG6592, Klp10A, CG13970-RA, Ugt316A1, Jon65Ai, opa, CG8861, Agpat4,
CG6282, Lpin, Vsx2, nebu, KP78a, eyg-RA, CG14990-RA, FoxL1, RpS4, myo, PolrMT, MFS9, RpS10a, CG15742, CG12929, Drgx, toc, CG15514, CG13088, mts, tup, cnn
